Organism: Gallus gallus
Source: Gene Ontology annotations
Aspect: molecular function
Evidence codes: IEA electronic annotation

Genes annotated directly (1):
- B4GALT1 (beta-1,4-galactosyltransferase 1): enables, IEA

GO term: lactose synthase activity
Catalysis of the reaction: UDP-galactose + D-glucose = UDP + lactose.
Identifier: GO:0004461
Parent terms: is a UDP-galactosyltransferase activity
